Organism: Mus musculus
Source: Enrichr library MGI Mammalian Phenotype 2017
Set type: genes associated with a phenotype

Genes (11):
Abcc8, Eif2ak3, Gast, Gjd2, Lepr, Gck, Rapgef4, Sidt2, Snap25, Stat4, Thra

Set: MP:0003564 abnormal insulin secretion
